GO term: ERCC4-ERCC1 complex
Species: Drosophila melanogaster
Database: Gene Ontology annotations
Description: A heterodimeric nucleotide-excision repair complex that has endonuclease activity specific for bubble structures characteristic of certain DNA lesions. The subunits are known as XPF/ERCC4 and ERCC1 in mammals, and Rad1p and Rad10p in S. cerevisiae.
Identifier: GO:0070522
Synonyms: Rad1-Rad10 complex; XPF-ERCC1 complex
Parent terms: is a nucleotide-excision repair complex
Aspect: cellular component
Evidence codes: IBA biological aspect of ancestor

Genes annotated directly (1):
- Ercc1 (Ercc1): part of, IBA
